Gene set: PMC8948606-7488708.f2.docx-6-ZIK1 ZIK1
Species: Homo sapiens
Database: Enrichr library Rummagene transcription factors
Study: PMC8948606
Set type: gene sets mined from supplementary tables of open-access papers
Resource: https://rummagene.com/

Genes (249):
ARID3C, ARID4A, ARID5A, ASCL3, ATMIN, ATOH7, BARX2, BATF3, BAZ2B, BBX, BHLHA15, BHLHE41, BSX, CCDC88A, CDX1, CEBPB, CREB1, CREB3L2, CREBZF, CREM, CRX, CSDE1, DACH1, DEAF1, DLX1,
DLX2, DMBX1, DNAJC1, DRGX, EBF1, EBF2, EGR2, EGR4, ELK4, EN1, ETV1, ETV2, FEZF2, FIGLA, FOXA2, FOXC2, FOXH1, FOXI2, FOXK1, FOXL2, FOXN1, FOXN3, FOXO1, FOXO3, GATA1,
GATA4, GATAD2B, GBX1, GCFC2, GLI3, GLIS2, GRHL2, GSX1, GTF3A, HMG20B, HMGA2, HMX2, HOXA1, HOXB2, HOXB4, HOXC10, HOXC12, HOXD10, ID1, ID3, IRF2, IRF5, ISX, KLF1, KLF7,
KLF8, LHX1, LHX2, MAFA, MAX, MBD4, MEF2D, MEIS2, MEIS3, MEIS3P1, MEIS3P2, MESP2, MLX, MLXIPL, MSC, MSGN1, MYBL2, MYOD1, NEUROD1, NEUROG2, NFATC2, NFIA, NKX2-4, NR2C2, OLIG1,
ONECUT2, OSR2, OTX1, OTX2, PAX1, PAX3, PDX1, PGR, PHOX2B, PITX1, PLAGL1, POU2F1, POU3F4, POU6F1, PPARD, PRDM1, PRDM10, RAX, RBPJ, REST, RFX1, RFX4, RREB1, SALL1, SALL3,
SATB1, SCRT1, SETDB1, SIM2, SIX1, SMAD1, SMAD5, SMARCC2, SOX18, SOX21, SP100, SP110, SP140, SP140L, SP4, SPDEF, STAT6, TADA2A, TADA2B, TCF3, TCF7L1, TEAD3, TFAP2D, TFAP2E, TFCP2,
TGIF1, TGIF2LX, TGIF2LY, THAP11, TOX, TSC22D1, TSHZ3, TULP2, VAX1, VAX2, YY1, ZBED6, ZBTB12, ZBTB21, ZBTB3, ZBTB38, ZBTB41, ZBTB48, ZBTB5, ZBTB6, ZBTB7B, ZBTB8A, ZFP1, ZFP42, ZFP62,
ZFP91, ZFTA, ZFX, ZIC1, ZNF112, ZNF117, ZNF12, ZNF124, ZNF136, ZNF180, ZNF182, ZNF213, ZNF221, ZNF235, ZNF239, ZNF266, ZNF274, ZNF284, ZNF287, ZNF296, ZNF329, ZNF366, ZNF385A, ZNF385B, ZNF397,
ZNF418, ZNF431, ZNF462, ZNF467, ZNF490, ZNF521, ZNF541, ZNF557, ZNF558, ZNF561, ZNF562, ZNF582, ZNF585A, ZNF585B, ZNF595, ZNF607, ZNF618, ZNF628, ZNF629, ZNF641, ZNF670, ZNF672, ZNF688, ZNF696, ZNF697,
ZNF708, ZNF709, ZNF716, ZNF718, ZNF726, ZNF728, ZNF729, ZNF732, ZNF746, ZNF76, ZNF780A, ZNF780B, ZNF784, ZNF791, ZNF827, ZNF853, ZNF879, ZNF880, ZNF90, ZSCAN2, ZSCAN21, ZSCAN22, ZXDA, ZXDB
